microRNA set: Eukaryotic Cells
Species: Homo sapiens
Database: miEAA, miRWalk Organs mature

microRNAs (11):
- hsa-let-7a-5p
- hsa-let-7c-3p
- hsa-let-7c-5p
- hsa-let-7d-3p
- hsa-let-7d-5p
- hsa-let-7e-3p
- hsa-let-7e-5p
- hsa-let-7g-3p
- hsa-let-7g-5p
- hsa-let-7i-3p
- hsa-let-7i-5p
